CCKBR (Homo sapiens): relations recorded in curated interaction databases

CCKBR interacts with ABL1 (IntAct) [PMID 17474147]; ADRB2 (IntAct/BioGRID) [PMID 24561123, 28298427]; ATP13A2 (IntAct/BioGRID) [PMID 22645275]; CCK (BioGRID/HPRD) [PMID 10438490, 12695525, 15001692, 15520004]; CCKAR (HPRD) [PMID 14534299]; CCR4 (IntAct/BioGRID) [PMID 28298427]; DRD2 (IntAct/BioGRID) [PMID 28298427]; FYN (IntAct) [PMID 17474147]; GAST (DIP) [PMID 8824290]; GMCL1 (IntAct/BioGRID) [PMID 28514442, 33961781]; GRB2 (IntAct) [PMID 17474147]; KIRREL1 (IntAct/BioGRID) [PMID 28514442, 33961781]; NCK1 (IntAct) [PMID 17474147]; NTM (IntAct/BioGRID) [PMID 25416956]; PPP1R9B (IntAct/HPRD) [PMID 17464283]; PRKAA1 (IntAct/BioGRID) [PMID 28514442, 33961781]; PRKAB1 (IntAct/BioGRID) [PMID 28514442, 33961781]; PRKAG1 (IntAct/BioGRID) [PMID 28514442, 33961781]; PTPN11 (IntAct/HPRD) [PMID 16963136]; PXK (IntAct/BioGRID) [PMID 28514442, 33961781]; RNF185 (BioGRID) [PMID 33961781]; SLCO1B3 (BioGRID) [PMID 10320330]; THADA (IntAct/BioGRID) [PMID 28514442, 33961781]; TMEM259 (BioGRID) [PMID 33961781]; TUBB1 (BioGRID) [PMID 33961781].